Protein kinase N2 (PKN2)
Therapeutic Target Database, literature-reported target

Gene: PKN2
Synonyms: Serine/threonine-protein kinase N2; Protein-kinase C-related kinase 2; Protein kinase C-like 2; PRKCL2; PRK2; PKN gamma
Class: Kinase
EC number: EC 2.7.11.13
Function: Plays a role in the regulation of cell cycle progression, actin cytoskeleton assembly, cell migration, cell adhesion, tumor cell invasion and transcription activation signaling processes. Phosphorylates CTTN in hyaluronan-induced astrocytes and hence decreases CTTN ability to associate with filamentous actin. Phosphorylates HDAC5, therefore lead to impair HDAC5 import. Direct RhoA target required for the regulation of the maturation of primordial junctions into apical junction formation in bronchial epithelial cells. Required for G2/M phases of the cell cycle progression and abscission during cytokinesis in a ECT2-dependent manner. Stimulates FYN kinase activity that is required for establishment of skin cell-cell adhesion during keratinocytes differentiation. Regulates epithelial bladder cells speed and direction of movement during cell migration and tumor cell invasion. Inhibits Akt pro-survival-induced kinase activity. Mediates Rho protein-induced transcriptional activation via the c-fos serum response factor (SRF). Involved in the negative regulation of ciliogenesis. PKC-related serine/threonine-protein kinase and Rho/Rac effector protein that participates in specific signal transduction responses in the cell.

Drugs by highest clinical status
Investigative: PMID20471253C32 (inhibitor)
